ENZALUTAMIDE
Homo sapiens, DGIdb

Targets (12):
- PIK3CA (phosphatidylinositol-4,5-bisphosphate 3-kinase catalytic subunit alpha): JAX-CKB
- CYP17A1 (cytochrome P450 family 17 subfamily A member 1): CGI
- AR (androgen receptor): inhibitor; CGI, CIViC, CancerCommons, ChEMBL, DTC, GuideToPharmacology, TTD, TdgClinicalTrial
- ATM (ATM serine/threonine kinase): JAX-CKB
- MLH1 (mutL homolog 1): JAX-CKB
- BRCA2 (BRCA2 DNA repair associated): CIViC
- CDK12 (cyclin dependent kinase 12): JAX-CKB
- BRAF (B-Raf proto-oncogene, serine/threonine kinase): JAX-CKB
- APC (APC regulator of Wnt signaling pathway): JAX-CKB
- ATR (ATR checkpoint kinase): JAX-CKB
- PTEN (phosphatase and tensin homolog): CIViC, JAX-CKB
- TP53 (tumor protein p53): JAX-CKB
